# nickel cation binding (GO:0016151)

Organism: Homo sapiens
Source: miEAA, GO Annotations indirect mature

microRNAs (1):
hsa-miR-124-3p
